Organism: Homo sapiens
Source: Harmonizome dataset DisGeNET Gene-Disease Associations
Set type: disease
Association: gene-disease associations curated from genetic association studies
Measurement: genetic association by data aggregation from genome-wide association and other genetic association studies

Genes (33):
- KLF4 (KLF transcription factor 4)
- CGA (glycoprotein hormones, alpha polypeptide)
- HERC5 (HECT and RLD domain containing E3 ubiquitin protein ligase 5)
- GADL1 (GAD like acidic amino acid decarboxylase 1)
- KIT (KIT proto-oncogene, receptor tyrosine kinase)
- CTNNB1 (catenin beta 1)
- SLC6A8 (solute carrier family 6 member 8)
- CASP8 (caspase 8)
- CD163 (CD163 molecule)
- TP53 (tumor protein p53)
- ETV1 (ETS variant transcription factor 1)
- CGB3 (chorionic gonadotropin subunit beta 3)
- CALCR (calcitonin receptor)
- SNAI2 (snail family transcriptional repressor 2)
- POU5F1 (POU class 5 homeobox 1)
- AZIN2 (antizyme inhibitor 2)
- TGFB2 (transforming growth factor beta 2)
- CDKN2A (cyclin dependent kinase inhibitor 2A)
- PDPN (podoplanin)
- AFP (alpha fetoprotein)
- PRDM14 (PR/SET domain 14)
- PDCD1 (programmed cell death 1)
- APC (APC regulator of Wnt signaling pathway)
- LAMC2 (laminin subunit gamma 2)
- CD274 (CD274 molecule)
- NANOG (Nanog homeobox)
- CD34 (CD34 molecule)
- NES (nestin)
- TWIST2 (twist family bHLH transcription factor 2)
- CGB5 (chorionic gonadotropin subunit beta 5)
- CSF2 (colony stimulating factor 2)
- CGB8 (chorionic gonadotropin subunit beta 8)
- CALR (calreticulin)

Set: Germinoma
A germ cell cancer that lacks histologic differentiation. It usually refers to a tumor in the brain. (Human Disease Ontology, DOID_3304)
Link: https://www.disgenet.org/browser/0/1/0/C0206660
